# thiol-dependent ubiquitinyl hydrolase activity

Organism: Homo sapiens
Source: miEAA, miRPathDB GO Molecular function mature

microRNAs (1):
hsa-miR-877-5p
